# peroxidase inhibitor activity

Organism: Homo sapiens
Source: Gene Ontology annotations
Aspect: molecular function
Evidence codes: IDA direct assay; IEA electronic annotation; IMP mutant phenotype; ISS sequence or structural similarity

Binds to and stops, prevents or reduces the activity of peroxidase.

Genes annotated directly (3):
- HDAC6 (histone deacetylase 6): enables, IMP (has input PRDX1; part of negative regulation of hydrogen peroxide metabolic process; has input PRDX2; part of negative regulation of hydrogen peroxide metabolic process) PMID:18606987
- CP (ceruloplasmin): enables, ISS; IEA
- LRRK2 (leucine rich repeat kinase 2): enables, IDA (has input PRDX3) PMID:21850687

Identifier: GO:0036479
Parent terms: is a enzyme inhibitor activity
